# increased retina cone cell number

Organism: Mus musculus
Source: Mouse Genome Informatics, Mammalian Phenotype annotations of single-gene genotypes

greater number of one of the photoreceptor cell types in the retina, in which the photopigment is in invaginations of the cell membrane of the outer segment

Genes whose perturbation gives this phenotype (5):
- Rorb (RAR-related orphan receptor beta): Rorb<tm1.1Df>/Rorb<tm1.1Df> PMID:25296752; Rorb<tm2.1Df>/Rorb<tm2.1Df> PMID:25296752; Rorb<tm1Mba>/Rorb<tm1Mba> PMID:25296752
- Atoh7 (atonal bHLH transcription factor 7): Atoh7<tm1Gla>/Atoh7<tm1Gla> PMID:11493566; Atoh7<tm1.1(Ascl1)Nlbr>/Atoh7<tm1.1(Ascl1)Nlbr> PMID:23481413
- Mapk8 (mitogen-activated protein kinase 8): Mapk8<tm1Wag>/Mapk8<tm1Wag> PMID:31450635
- Prph2 (peripherin 2): Prph2<Rd2>/Prph2<+> PMID:3830736
- Nrl (neural retina leucine zipper gene): Nrl<tm1.1(Thrb)Df>/Nrl<tm1.1(Thrb)Df> PMID:21813673; Nrl<tm1Asw>/Nrl<tm1Asw> PMID:21659555

Identifier: MP:0008445
Synonyms: increased number of retinal cone cells; increased retinal cone cell number
Parent terms: is a abnormal retina cone cell morphology; is a increased retina photoreceptor cell number
